Chronic tonsillitis
Homo sapiens, DisGeNET, all sources

UMLS: C0149517
Class: Disease or Syndrome

Score below 0.1, mostly text-mined (9):
CX3CR1 DEFB1 GSK3B IFNG MMP8 S100A8 CX3CL1 IGAN1 FDCSP
